Disease: multicentric Castleman disease
Species: Homo sapiens
Database: Rat Genome Database disease ontology annotations
Description: A Castleman disease characterized by systemic inflammatory symptoms, polyclonal lymphoproliferation, cytopenias, and multiple organ system dysfunction caused by a cytokine storm often including interleukin-6.
Identifier: DOID:0111152
Synonyms: HHV-8-associated multicentric Castleman disease; HHV8 Multicentric Castleman Disease; Idiopathic multicentric Castleman's disease; KSHV-Associated Multicentric Castleman Disease; KSHV Muticentric Castleman Disease; MCD
Parent terms: is a Castleman disease
Evidence codes: IAGP association of genotype and phenotype; ISS sequence or structural similarity

Genes annotated directly (3):
- AR (androgen receptor): IAGP from ClinVar PMID:28492532
- CABIN1 (calcineurin binding protein 1): ISS from MouseDO
- RUNX1 (RUNX family transcription factor 1): IAGP from ClinVar PMID:25741868

Genes annotated directly: IAGP from ClinVar (4):
- ARID2 (AT-rich interaction domain 2)
- KMT2B (lysine methyltransferase 2B)
- MPEG1 (macrophage expressed 1)
- TCF3 (transcription factor 3)
